Retinoblastoma
Homo sapiens, Enrichr library Rare Diseases GeneRIF ARCHS4 Predictions

Set type: genes associated with a disease
Resource: https://www.ncbi.nlm.nih.gov/gene/about-generif

Genes (200):
ACIN1 AHCTF1 ALYREF ANAPC1 ANKRD52 ANLN ARHGAP11A ASPM ASXL1 ATAD2 ATAD3A ATXN2L BAZ1B BLTP2 BRD2 BUB1 BUB1B CAD CARM1 CCAR2 CCNA2 CCNF CDC20 CDC25A CDCA5
CDCA8 CEP55 CHD4 CHERP CKAP5 CMTR1 CNOT1 CPSF7 DAZAP1 DCAF15 DDX11 DDX54 DEPDC1 DHX37 DHX9 DIAPH1 DIDO1 E2F1 EEF2 EIF3B EIF4G1 EIF4H ESPL1 ETF1 EXO1
FANCI FEN1 FOXM1 FUS GANAB GATAD2A GCN1 H2AX HASPIN HCFC1 HDGF HEATR1 HIRA HJURP HNRNPA3 HNRNPAB HNRNPF HNRNPL HNRNPU HNRNPUL1 HUWE1 ILF3 INCENP IPO7 IQGAP3
KDM5C KHSRP KIF11 KIF20A KIF22 KIF23 KIF2C KIF4A KIFC1 KPNB1 LARP1 LMNB1 LMNB2 LONP1 LRRC59 MAZ MCM2 MCM3 MCM4 MCM5 MCM7 MDC1 MKI67 MTA2 MYBBP1A
MYBL2 NACC1 NCAPD2 NCAPD3 NCAPG NCAPG2 NCAPH NEMP1 NONO NOP14 NOP9 NSD2 NSUN2 NUP153 NUP188 NUP205 NUP210 NUP98 NUSAP1 PARP1 PES1 PHF19 PIP5K1A PKM PLK1
PLK4 POLD1 POLE POLR2A POM121 PPM1G PPP6R1 PRC1 PRKDC PRPF19 PRPF8 PRRC2A PTBP1 RACGAP1 RAD23B RAVER1 RCC1 RCC2 RFWD3 RNF40 RRM2 RUMY4 SENP3 SEPTIN9 SERBP1
SETD1A SF1 SF3B3 SFPQ SHCBP1 SLC1A5 SLC7A1 SMARCD1 SMARCD2 SMC1A SMC4 SMG5 SMPD4 SNRNP200 SP1 SPAG5 SRCAP SRRT SRSF1 SSRP1 STIP1 SUPT6H SYNCRIP SZRD1 TACC3
TAF15 TASOR2 TCF19 TCF20 TCF3 TFDP1 TICRR TMPO TOP2A TOPBP1 TPX2 TRAPPC10 TRIM28 TRIP12 TRRAP U2AF2 UBR4 UBTF UPF1 VARS1 WDR5 XPO1 XPOT YBX1 ZDHHC5
